Organism: Homo sapiens
Source: miEAA, KEGG mature (part 1 of 2)

microRNAs (1721):
hsa-miR-192-3p, hsa-miR-708-5p, hsa-miR-630, hsa-miR-4647, hsa-miR-6809-3p, hsa-miR-4778-3p, hsa-miR-6785-5p, hsa-miR-718, hsa-miR-759, hsa-miR-3160-3p, hsa-miR-802, hsa-miR-6721-5p, hsa-miR-543, hsa-miR-152-5p, hsa-miR-212-5p, hsa-miR-4265, hsa-let-7a-2-3p, hsa-miR-3714, hsa-miR-125a-3p, hsa-miR-19b-2-5p, hsa-miR-7855-5p, hsa-miR-6134, hsa-miR-6843-3p, hsa-miR-377-3p, hsa-miR-3927-3p,
hsa-miR-223-3p, hsa-miR-556-5p, hsa-miR-548o-5p, hsa-miR-4798-3p, hsa-miR-1227-3p, hsa-miR-4279, hsa-miR-301a-3p, hsa-miR-186-5p, hsa-miR-578, hsa-miR-4296, hsa-miR-5194, hsa-miR-21-3p, hsa-miR-625-3p, hsa-miR-4422, hsa-miR-4276, hsa-miR-3074-3p, hsa-miR-4745-5p, hsa-miR-4435, hsa-miR-4418, hsa-miR-5003-5p, hsa-miR-4482-3p, hsa-miR-133a-5p, hsa-miR-6088, hsa-miR-3124-3p, hsa-miR-2116-5p,
hsa-miR-19b-3p, hsa-miR-8065, hsa-let-7i-5p, hsa-miR-6838-3p, hsa-miR-193a-3p, hsa-miR-6799-5p, hsa-miR-365a-3p, hsa-miR-6804-5p, hsa-miR-3147, hsa-miR-34c-5p, hsa-miR-410-5p, hsa-miR-133b, hsa-miR-873-5p, hsa-miR-4727-5p, hsa-miR-627-5p, hsa-miR-7108-3p, hsa-miR-6801-5p, hsa-miR-6797-5p, hsa-miR-4649-3p, hsa-miR-519c-3p, hsa-miR-3929, hsa-miR-181b-5p, hsa-miR-4725-3p, hsa-miR-7110-3p, hsa-miR-4676-3p,
hsa-miR-6777-3p, hsa-miR-6868-3p, hsa-miR-675-3p, hsa-miR-4434, hsa-miR-5703, hsa-miR-1284, hsa-miR-4698, hsa-miR-3116, hsa-miR-1343-3p, hsa-miR-6870-5p, hsa-miR-572, hsa-miR-3659, hsa-miR-30b-3p, hsa-miR-16-1-3p, hsa-miR-4524b-3p, hsa-miR-6720-5p, hsa-miR-6889-5p, hsa-miR-4482-5p, hsa-miR-3165, hsa-miR-1245a, hsa-miR-6859-3p, hsa-miR-624-5p, hsa-miR-498-5p, hsa-miR-2054, hsa-miR-371a-3p,
hsa-miR-6764-3p, hsa-miR-3177-3p, hsa-miR-4330, hsa-miR-1179, hsa-miR-4500, hsa-miR-99b-5p, hsa-miR-6128, hsa-miR-3127-5p, hsa-miR-5581-5p, hsa-miR-454-5p, hsa-miR-6817-3p, hsa-miR-6744-3p, hsa-miR-3935, hsa-miR-6769b-3p, hsa-miR-4284, hsa-miR-300, hsa-miR-548ae-3p, hsa-miR-4436b-3p, hsa-miR-3663-3p, hsa-miR-2276-5p, hsa-miR-4766-5p, hsa-miR-4685-3p, hsa-miR-3190-3p, hsa-miR-4529-5p, hsa-miR-4695-3p,
hsa-miR-409-3p, hsa-miR-508-3p, hsa-miR-485-5p, hsa-miR-371a-5p, hsa-miR-4301, hsa-miR-6079, hsa-miR-3136-5p, hsa-miR-6873-3p, hsa-miR-548j-3p, hsa-miR-8055, hsa-miR-92a-3p, hsa-miR-892a, hsa-miR-371b-3p, hsa-miR-548m, hsa-miR-7106-3p, hsa-miR-4655-3p, hsa-miR-187-5p, hsa-miR-204-5p, hsa-miR-548am-3p, hsa-miR-424-5p, hsa-miR-4492, hsa-miR-6847-5p, hsa-miR-6830-5p, hsa-miR-6856-3p, hsa-miR-5590-3p,
hsa-miR-4700-3p, hsa-miR-6130, hsa-miR-548ay-3p, hsa-miR-6752-3p, hsa-let-7f-1-3p, hsa-miR-4470, hsa-miR-548c-5p, hsa-miR-1288-3p, hsa-miR-150-3p, hsa-miR-4455, hsa-miR-338-5p, hsa-miR-548as-5p, hsa-miR-3180, hsa-miR-324-5p, hsa-miR-5591-5p, hsa-miR-504-5p, hsa-miR-5683, hsa-miR-519a-3p, hsa-miR-6811-3p, hsa-miR-4508, hsa-miR-421, hsa-miR-4757-3p, hsa-miR-7845-5p, hsa-miR-296-5p, hsa-miR-542-3p,
hsa-miR-221-3p, hsa-miR-1185-2-3p, hsa-miR-345-3p, hsa-miR-3685, hsa-miR-4273, hsa-miR-4716-5p, hsa-miR-193a-5p, hsa-miR-4705, hsa-miR-184, hsa-miR-3913-3p, hsa-miR-320e, hsa-miR-345-5p, hsa-miR-548bb-3p, hsa-miR-155-5p, hsa-miR-3156-3p, hsa-miR-548ae-5p, hsa-miR-3689c, hsa-miR-4310, hsa-miR-6749-5p, hsa-miR-6759-5p, hsa-miR-378h, hsa-miR-554, hsa-miR-6515-5p, hsa-miR-4287, hsa-miR-4433a-3p,
hsa-miR-920, hsa-miR-449c-5p, hsa-miR-499a-5p, hsa-miR-548ak, hsa-miR-4438, hsa-miR-548b-3p, hsa-miR-510-3p, hsa-miR-548h-5p, hsa-miR-6835-5p, hsa-miR-633, hsa-miR-1197, hsa-miR-6787-3p, hsa-miR-4430, hsa-miR-6751-5p, hsa-miR-6777-5p, hsa-miR-302b-5p, hsa-miR-301b-3p, hsa-miR-6813-5p, hsa-miR-141-3p, hsa-miR-124-3p, hsa-miR-7111-3p, hsa-miR-4695-5p, hsa-miR-1200, hsa-miR-571, hsa-miR-4485-5p,
hsa-miR-4678, hsa-miR-1293, hsa-miR-375-3p, hsa-miR-659-5p, hsa-miR-30c-2-3p, hsa-miR-623, hsa-miR-4677-3p, hsa-miR-181c-5p, hsa-miR-328-5p, hsa-miR-1912-3p, hsa-miR-6885-3p, hsa-miR-33a-3p, hsa-miR-6513-5p, hsa-miR-185-5p, hsa-miR-3689d, hsa-miR-433-3p, hsa-miR-6726-5p, hsa-miR-103a-3p, hsa-miR-6127, hsa-miR-107, hsa-miR-3622a-3p, hsa-miR-492, hsa-miR-3074-5p, hsa-miR-6131, hsa-miR-4686,
hsa-miR-6758-3p, hsa-miR-548ap-5p, hsa-miR-6791-3p, hsa-miR-130b-3p, hsa-let-7c-5p, hsa-miR-6823-5p, hsa-miR-4319, hsa-miR-583, hsa-miR-558, hsa-miR-6499-3p, hsa-miR-1252-5p, hsa-miR-3200-5p, hsa-miR-4466, hsa-miR-766-5p, hsa-miR-3120-5p, hsa-miR-4641, hsa-miR-4707-3p, hsa-miR-197-3p, hsa-miR-6878-3p, hsa-miR-6500-5p, hsa-miR-3157-3p, hsa-miR-6503-5p, hsa-miR-4423-3p, hsa-miR-548ao-5p, hsa-miR-6879-5p,
hsa-miR-148a-3p, hsa-miR-125b-1-3p, hsa-miR-3191-5p, hsa-miR-15a-5p, hsa-miR-924, hsa-miR-4693-5p, hsa-miR-6838-5p, hsa-miR-548ag, hsa-miR-4769-5p, hsa-miR-9-3p, hsa-miR-149-5p, hsa-miR-7161-3p, hsa-miR-1249-3p, hsa-miR-6810-5p, hsa-miR-324-3p, hsa-miR-541-3p, hsa-miR-143-5p, hsa-miR-564, hsa-miR-6802-3p, hsa-miR-1251-5p, hsa-miR-1185-5p, hsa-miR-4722-3p, hsa-miR-19b-1-5p, hsa-miR-4638-3p, hsa-miR-4282,
hsa-miR-1185-1-3p, hsa-miR-4488, hsa-miR-548u, hsa-miR-6737-5p, hsa-let-7c-3p, hsa-miR-4639-3p, hsa-miR-885-3p, hsa-miR-8078, hsa-miR-3143, hsa-miR-6885-5p, hsa-miR-4659a-3p, hsa-miR-342-5p, hsa-miR-8057, hsa-miR-99a-5p, hsa-miR-34a-3p, hsa-miR-135b-5p, hsa-miR-3934-5p, hsa-miR-95-5p, hsa-miR-561-3p, hsa-miR-18b-3p, hsa-miR-637, hsa-miR-330-3p, hsa-miR-1248, hsa-miR-4270, hsa-miR-3150a-3p,
hsa-miR-5701, hsa-miR-7159-5p, hsa-miR-6888-5p, hsa-miR-504-3p, hsa-miR-18a-5p, hsa-miR-4537, hsa-miR-491-5p, hsa-miR-1268b, hsa-miR-3664-3p, hsa-miR-299-5p, hsa-miR-548h-3p, hsa-miR-6727-5p, hsa-miR-205-3p, hsa-miR-548d-3p, hsa-miR-588, hsa-miR-4799-5p, hsa-miR-378i, hsa-miR-1283, hsa-miR-6882-3p, hsa-miR-5189-3p, hsa-let-7g-5p, hsa-miR-3614-3p, hsa-miR-214-5p, hsa-miR-576-3p, hsa-miR-4504,
hsa-miR-130b-5p, hsa-miR-6745, hsa-miR-3529-5p, hsa-miR-4539, hsa-miR-4524b-5p, hsa-miR-3154, hsa-miR-616-5p, hsa-miR-34c-3p, hsa-miR-1260b, hsa-miR-642a-3p, hsa-miR-6786-3p, hsa-miR-134-5p, hsa-miR-4510, hsa-miR-570-3p, hsa-miR-6852-5p, hsa-miR-142-5p, hsa-miR-4472, hsa-miR-548ah-3p, hsa-miR-33a-5p, hsa-miR-30e-3p, hsa-miR-548k, hsa-miR-6783-5p, hsa-miR-23a-3p, hsa-miR-548ah-5p, hsa-miR-200b-3p,
hsa-miR-4252, hsa-miR-3179, hsa-miR-4694-3p, hsa-miR-3152-3p, hsa-miR-378b, hsa-miR-302d-5p, hsa-miR-653-5p, hsa-miR-4690-3p, hsa-miR-96-5p, hsa-miR-218-5p, hsa-miR-6734-3p, hsa-miR-593-3p, hsa-miR-4770, hsa-miR-548e-3p, hsa-miR-497-5p, hsa-miR-4697-5p, hsa-miR-7978, hsa-miR-544a, hsa-miR-138-1-3p, hsa-miR-4758-3p, hsa-miR-133a-3p, hsa-miR-451b, hsa-miR-548ai, hsa-miR-183-5p, hsa-miR-6893-5p,
hsa-miR-208b-3p, hsa-miR-205-5p, hsa-miR-17-3p, hsa-miR-1292-3p, hsa-miR-4684-5p, hsa-miR-603, hsa-miR-195-3p, hsa-miR-6736-3p, hsa-miR-548c-3p, hsa-miR-517-5p, hsa-miR-506-3p, hsa-miR-6754-5p, hsa-miR-520h, hsa-miR-3175, hsa-miR-450a-2-3p, hsa-miR-3126-3p, hsa-miR-6878-5p, hsa-miR-6792-3p, hsa-miR-4765, hsa-miR-6867-3p, hsa-miR-219a-1-3p, hsa-miR-6862-5p, hsa-miR-146b-5p, hsa-miR-195-5p, hsa-miR-6873-5p,
hsa-miR-122-5p, hsa-miR-382-3p, hsa-miR-302c-5p, hsa-miR-6803-5p, hsa-miR-3977, hsa-miR-648, hsa-miR-1825, hsa-miR-1273h-5p, hsa-miR-34b-3p, hsa-miR-1305, hsa-miR-3150b-3p, hsa-miR-3119, hsa-miR-3617-3p, hsa-miR-5186, hsa-miR-4744, hsa-miR-6892-3p, hsa-miR-6771-5p, hsa-miR-6742-3p, hsa-miR-938, hsa-miR-6515-3p, hsa-miR-6501-3p, hsa-miR-3679-3p, hsa-miR-548ac, hsa-miR-4747-5p, hsa-miR-3622b-3p,
hsa-miR-143-3p, hsa-miR-378a-3p, hsa-miR-200a-5p, hsa-miR-361-5p, hsa-miR-4703-3p, hsa-miR-5196-5p, hsa-miR-374a-5p, hsa-miR-4511, hsa-miR-612, hsa-miR-6737-3p, hsa-miR-196b-5p, hsa-miR-6129, hsa-miR-6506-5p, hsa-miR-2355-5p, hsa-miR-4687-5p, hsa-miR-6810-3p, hsa-miR-548l, hsa-miR-6069, hsa-miR-1268a, hsa-miR-6779-3p, hsa-miR-942-5p, hsa-miR-509-5p, hsa-miR-4650-5p, hsa-miR-3909, hsa-miR-4729,
hsa-miR-4420, hsa-miR-448, hsa-miR-6716-5p, hsa-miR-6891-5p, hsa-miR-454-3p, hsa-miR-4639-5p, hsa-miR-4682, hsa-miR-5007-5p, hsa-miR-4708-5p, hsa-miR-362-3p, hsa-miR-3668, hsa-miR-6837-5p, hsa-miR-6764-5p, hsa-miR-524-5p, hsa-miR-6500-3p, hsa-miR-7157-3p, hsa-miR-371b-5p, hsa-miR-1202, hsa-miR-6728-3p, hsa-miR-4679, hsa-miR-6776-5p, hsa-miR-1294, hsa-miR-4717-3p, hsa-miR-329-5p, hsa-miR-6758-5p,
hsa-miR-2861, hsa-miR-365a-5p, hsa-miR-5702, hsa-miR-483-5p, hsa-miR-539-5p, hsa-miR-200a-3p, hsa-miR-369-3p, hsa-miR-4448, hsa-miR-5010-5p, hsa-miR-622, hsa-miR-1238-5p, hsa-miR-374b-3p, hsa-miR-2681-5p, hsa-miR-2277-3p, hsa-miR-1250-3p, hsa-miR-4285, hsa-miR-567, hsa-miR-646, hsa-miR-6883-3p, hsa-miR-26a-5p, hsa-miR-640, hsa-miR-4260, hsa-let-7g-3p, hsa-miR-3616-5p, hsa-miR-5587-5p,
hsa-miR-3919, hsa-miR-6886-3p, hsa-miR-6072, hsa-miR-764, hsa-miR-1468-3p, hsa-miR-4774-3p, hsa-miR-3184-5p, hsa-miR-1199-5p, hsa-miR-5582-5p, hsa-miR-6765-3p, hsa-miR-555, hsa-miR-144-3p, hsa-miR-194-3p, hsa-miR-92b-5p, hsa-miR-4322, hsa-miR-98-3p, hsa-miR-6770-5p, hsa-miR-320a-3p, hsa-miR-557, hsa-miR-373-5p, hsa-miR-939-3p, hsa-miR-1256, hsa-miR-365b-5p, hsa-miR-6848-3p, hsa-miR-4668-5p,
hsa-miR-15b-5p, hsa-miR-1298-5p, hsa-miR-372-3p, hsa-miR-3126-5p, hsa-miR-5006-3p, hsa-miR-106a-3p, hsa-miR-3180-5p, hsa-miR-7110-5p, hsa-miR-29b-1-5p, hsa-miR-6780a-5p, hsa-miR-4646-3p, hsa-miR-296-3p, hsa-miR-299-3p, hsa-miR-1233-5p, hsa-miR-6808-5p, hsa-miR-206, hsa-miR-128-3p, hsa-miR-3972, hsa-miR-7976, hsa-miR-6165, hsa-miR-548e-5p, hsa-miR-642b-3p, hsa-miR-519d-5p, hsa-miR-6747-3p, hsa-miR-193b-3p,
hsa-miR-5193, hsa-miR-6769b-5p, hsa-miR-608, hsa-miR-1296-5p, hsa-miR-26a-1-3p, hsa-miR-6850-3p, hsa-miR-7156-3p, hsa-miR-212-3p, hsa-miR-4723-5p, hsa-miR-3190-5p, hsa-miR-6891-3p, hsa-miR-1303, hsa-miR-8084, hsa-miR-1237-5p, hsa-miR-146a-3p, hsa-miR-3121-3p, hsa-miR-584-3p, hsa-miR-4433b-3p, hsa-miR-6772-3p, hsa-miR-3938, hsa-miR-106b-5p, hsa-miR-215-5p, hsa-miR-6840-3p, hsa-miR-376c-3p, hsa-miR-4761-3p,
hsa-miR-1245b-5p, hsa-miR-1271-5p, hsa-miR-615-3p, hsa-miR-5589-3p, hsa-miR-4691-5p, hsa-miR-3612, hsa-miR-101-3p, hsa-miR-374a-3p, hsa-miR-323a-5p, hsa-miR-20b-5p, hsa-miR-4654, hsa-miR-3173-3p, hsa-miR-6871-5p, hsa-miR-27b-5p, hsa-miR-499b-5p, hsa-miR-93-3p, hsa-miR-497-3p, hsa-miR-1914-5p, hsa-miR-4749-5p, hsa-miR-4743-3p, hsa-miR-7162-3p, hsa-miR-4659b-3p, hsa-miR-423-3p, hsa-miR-670-5p, hsa-miR-513a-3p,
hsa-miR-3187-3p, hsa-miR-6756-5p, hsa-miR-6739-5p, hsa-miR-1255b-5p, hsa-miR-6869-5p, hsa-miR-6730-3p, hsa-miR-526b-5p, hsa-miR-8485, hsa-miR-576-5p, hsa-miR-4754, hsa-miR-519b-3p, hsa-miR-548at-3p, hsa-miR-3064-5p, hsa-miR-6082, hsa-miR-4506, hsa-miR-3619-3p, hsa-miR-6736-5p, hsa-miR-34b-5p, hsa-miR-363-5p, hsa-miR-4740-3p, hsa-miR-1909-5p, hsa-miR-122b-5p, hsa-miR-93-5p, hsa-miR-6853-5p, hsa-miR-6780b-5p,
hsa-miR-6882-5p, hsa-miR-4468, hsa-miR-16-5p, hsa-miR-30c-1-3p, hsa-miR-101-5p, hsa-miR-7107-5p, hsa-miR-6508-3p, hsa-miR-4676-5p, hsa-miR-3913-5p, hsa-miR-222-3p, hsa-miR-568, hsa-miR-1251-3p, hsa-miR-532-5p, hsa-miR-5681a, hsa-miR-1233-3p, hsa-miR-4644, hsa-miR-519e-5p, hsa-miR-4700-5p, hsa-miR-6769a-5p, hsa-miR-6735-5p, hsa-miR-4742-5p, hsa-miR-130a-3p, hsa-miR-92b-3p, hsa-miR-1234-3p, hsa-miR-4525,
hsa-miR-196a-5p, hsa-miR-1244, hsa-miR-7113-3p, hsa-miR-22-3p, hsa-miR-4662a-5p, hsa-miR-140-5p, hsa-miR-181b-2-3p, hsa-miR-4666a-5p, hsa-miR-636, hsa-miR-6733-5p, hsa-miR-6741-3p, hsa-miR-6806-5p, hsa-miR-619-5p, hsa-miR-548ar-5p, hsa-miR-6768-3p, hsa-miR-4329, hsa-miR-216a-3p, hsa-miR-6726-3p, hsa-miR-10b-5p, hsa-miR-638, hsa-miR-4711-5p, hsa-miR-3652, hsa-miR-647, hsa-miR-330-5p, hsa-miR-5584-5p,
hsa-miR-26b-5p, hsa-miR-7156-5p, hsa-miR-4793-3p, hsa-miR-4781-3p, hsa-miR-873-3p, hsa-miR-4758-5p, hsa-miR-4522, hsa-miR-4711-3p, hsa-miR-337-3p, hsa-miR-525-5p, hsa-miR-3199, hsa-miR-2110, hsa-miR-1915-3p, hsa-miR-6802-5p, hsa-miR-4724-5p, hsa-miR-6842-3p, hsa-miR-6807-3p, hsa-miR-4793-5p, hsa-miR-508-5p, hsa-miR-3681-3p, hsa-miR-890, hsa-miR-6872-3p, hsa-miR-573, hsa-miR-6824-3p, hsa-miR-4632-5p,
hsa-miR-3662, hsa-miR-3130-5p, hsa-miR-4635, hsa-miR-488-5p, hsa-miR-217-5p, hsa-miR-335-3p, hsa-miR-656-3p, hsa-miR-6071, hsa-miR-4662b, hsa-miR-5089-3p, hsa-miR-7-2-3p, hsa-miR-4533, hsa-miR-361-3p, hsa-miR-6798-5p, hsa-miR-6852-3p, hsa-miR-4254, hsa-miR-378a-5p, hsa-miR-451a, hsa-miR-6881-3p, hsa-miR-129-5p, hsa-miR-4747-3p, hsa-miR-520a-3p, hsa-miR-25-5p, hsa-miR-6858-3p, hsa-miR-942-3p,
hsa-miR-4295, hsa-miR-297, hsa-miR-708-3p, hsa-miR-3140-3p, hsa-miR-6803-3p, hsa-miR-1267, hsa-miR-4446-3p, hsa-miR-2115-5p, hsa-miR-3976, hsa-miR-10b-3p, hsa-miR-4305, hsa-miR-641, hsa-miR-493-3p, hsa-miR-4797-5p, hsa-miR-19a-5p, hsa-miR-325, hsa-miR-4723-3p, hsa-miR-552-5p, hsa-miR-3921, hsa-miR-499b-3p, hsa-miR-30e-5p, hsa-miR-7843-5p, hsa-miR-218-1-3p, hsa-miR-211-5p, hsa-miR-4458,
hsa-miR-5583-5p, hsa-miR-500b-5p, hsa-miR-4726-5p, hsa-miR-3664-5p, hsa-miR-1301-3p, hsa-miR-4672, hsa-miR-4710, hsa-miR-937-5p, hsa-miR-4718, hsa-miR-512-3p, hsa-miR-615-5p, hsa-miR-5187-3p, hsa-miR-500a-5p, hsa-miR-466, hsa-miR-4476, hsa-miR-1827, hsa-miR-3613-3p, hsa-miR-5694, hsa-miR-6828-5p, hsa-miR-4464, hsa-miR-652-3p, hsa-miR-4463, hsa-miR-5571-5p, hsa-miR-4797-3p, hsa-miR-96-3p,
hsa-miR-7852-3p, hsa-miR-1295b-5p, hsa-miR-188-5p, hsa-miR-4324, hsa-miR-520g-3p, hsa-miR-7112-3p, hsa-miR-188-3p, hsa-miR-4643, hsa-miR-548t-5p, hsa-miR-4713-3p, hsa-miR-590-3p, hsa-miR-1322, hsa-miR-1297, hsa-miR-522-3p, hsa-miR-6795-5p, hsa-miR-493-5p, hsa-miR-7847-3p, hsa-miR-4757-5p, hsa-miR-6740-5p, hsa-miR-7854-3p, hsa-miR-6722-3p, hsa-miR-1537-3p, hsa-miR-370-3p, hsa-miR-6800-5p, hsa-miR-4652-3p,
hsa-miR-6804-3p, hsa-miR-6753-5p, hsa-miR-6825-5p, hsa-miR-432-5p, hsa-miR-6516-5p, hsa-miR-141-5p, hsa-miR-15a-3p, hsa-miR-1207-3p, hsa-miR-4731-5p, hsa-miR-378c, hsa-miR-1282, hsa-miR-4800-5p, hsa-miR-3065-3p, hsa-miR-4497, hsa-miR-519e-3p, hsa-miR-3162-3p, hsa-miR-645, hsa-let-7a-5p, hsa-miR-3674, hsa-miR-619-3p, hsa-miR-4436a, hsa-miR-875-5p, hsa-miR-548au-3p, hsa-miR-744-5p, hsa-miR-5687,
hsa-miR-147a, hsa-miR-4668-3p, hsa-miR-8059, hsa-miR-365b-3p, hsa-miR-450b-5p, hsa-miR-7107-3p, hsa-miR-6893-3p, hsa-miR-3678-5p, hsa-miR-425-5p, hsa-miR-6775-3p, hsa-miR-6751-3p, hsa-miR-3692-5p, hsa-miR-145-5p, hsa-miR-6084, hsa-miR-4753-3p, hsa-miR-455-3p, hsa-miR-597-5p, hsa-miR-6510-3p, hsa-miR-6871-3p, hsa-miR-151b, hsa-miR-4536-3p, hsa-miR-6890-5p, hsa-miR-769-5p, hsa-miR-138-2-3p, hsa-miR-6507-3p

microRNA set: HIF-1 signaling pathway
